thallium nitrate
Homo sapiens, Harmonizome dataset CTD Gene-Chemical Interactions

Link: http://ctdbase.org/detail.go?type=chem&acc=C042172
Set type: chemical
Association: gene-chemical associations by manual literature curation
Measurement: association by literature curation

Genes (12):
AIFM1, BAX, FAS, BID, BCL2, CASP8, ENDOG, PARP1, CASP9, CTSD, CTSB, CASP3
